# Histiocytosis Non-Langerhans-Cell

Organism: Homo sapiens
Source: Enrichr library Rare Diseases GeneRIF ARCHS4 Predictions
Set type: genes associated with a disease
Resource: https://www.ncbi.nlm.nih.gov/gene/about-generif

Genes (200):
SELL CD4 HLA-C NCF1B VAV1 IL16 RPS6KA1 ARHGAP4 PRKCH NCKAP1L PPM1M SHKBP1 ADCY7 PTK2B ACAP1 IRF1 LAPTM5 GIMAP4 DOCK2 RASSF5 CYTH1 IL17RA CDC42SE1 ATP2A3 IKZF1
ITGAL GNAI2 PIK3CG GPSM3 TLR2 ADGRE5 EFHD2 RIPOR2 DENND2D RASSF2 PSTPIP1 FPR1 HRH2 AOAH CFP HLA-A ALOX5 ARHGEF1 ITGAM MYO1F LIMD2 GRK2 PTAFR CD53 FGD3
FYB1 NCF1C KCNAB2 ITGAX GRK6 TMEM71 FERMT3 NKG7 LCP1 NOD2 TXNIP PPP1R18 ARHGDIB PTPRC LYN IL6R RGS14 RAC2 MYO1G TRAF3IP3 TLR8 ARHGAP25 ARRB2 GBP2 TYK2
RASGRP2 LRCH4 P2RY13 SIPA1 ARHGAP45 DENND1C STAT6 HCLS1 LILRA6 ADAM8 NCF1 MPEG1 WAS NADK LCP2 MOB3A SYK CCR1 NBEAL2 APBB1IP DOK3 ARHGAP9 SELPLG ABCA7 CORO1A
WIPF1 SIRPB1 DOK2 FMNL1 PRKCD JAML PARVG PSD4 FGR IL2RG TGFB1 DPEP2 LILRA1 NLRC5 TAP1 NCF2 TNFRSF1B SIRPB2 CEACAM3 HCK TAGAP SIGLEC9 PTPN6 BIN2 TMC8
SASH3 NFAM1 LILRB2 THEMIS2 HLA-B FCGR3A STX11 RUNX3 C5AR1 GMIP ICAM3 RASGRP4 C11orf21 PLCB2 HLA-E PRF1 STAT5B SSH2 TCIRG1 ARPC1B MYO9B ARHGAP30 ATG16L2 ARAP1 RNF166
ABTB1 IL10RA PIK3R5 LILRA2 CD37 VSIR SH3BP1 TNFRSF14 CTSS TBC1D10C RIN3 TMC6 ARHGAP27 DEF6 DOCK8 ZDHHC18 CCDC88B INPP5D SUN2 SMAP2 PLEKHO2 CSK CSF2RB AKNA LILRB3
EVI2B SPI1 JAK3 OSCAR PIK3CD PREX1 LSP1 LRRC25 NCF4 APOBR CYTH4 RHOG CD247 STK10 BTN3A1 SLC12A9 RASAL3 ELF4 CD3E STXBP2 PILRA VASP KLF13 SLC12A6 FAM78A
